# abdominal 2 v'es2 neuron

Organism: Drosophila melanogaster
Source: FlyBase phenotype annotations (phenotypic class, or the anatomical structure affected)

Any v'es2 neuron (FBbt:00002050) that has its soma located in some larval abdominal segment 2 (FBbt:00001749).

Genes whose perturbation gives this phenotype (1):
- Poxn (Pox neuro): Poxn<70> PMID:11277402

Identifier: FBbt:00002510
Parent terms: is a larval abdominal 2 neuron; is a v'es2 neuron
